Organism: Mus musculus
Source: TransmiR v3, literature

Activated microRNAs (3):
- mmu-mir-410: PMID 23154418, 26999812
- mmu-mir-433: PMID 23154418
- mmu-mir-495: PMID 26999812

Transcription factor: Mef2a (myocyte enhancer factor 2A)
